# GAGUUUG

Organism: Gallus gallus
Source: miEAA, miRBase Seed family mature

microRNAs (1):
- gga-miR-1551-3p
